Organism: Schizosaccharomyces pombe
Source: PomBase single-locus phenotype annotations

Genes whose perturbation gives this phenotype (2):
- set1 (histone H3-K4 methyltransferase Set1): set1-RRM2delta (fusion_or_chimera, Knockdown, quantitative PCR) PMID:25356590
- ago1 (argonaute): ago1delta (deletion, quantitative PCR) PMID:40923761

Phenotype: normal cenH-derived RNA level
A cell phenotype observed in the vegetative growth phase of the life cycle in which the amount of RNA transcribed from cenH measured in a cell is normal. cenH is a region located between mat2-P and mat3-M that is homologous to centromeric repeats, and that produces non-coding RNAs and small interfering RNAs.
Identifier: FYPO:0008246
Parent terms: is a normal RNA level during vegetative growth
